Organism: Homo sapiens
Source: Harmonizome dataset MSigDB Cancer Gene Co-expression Modules
Set type: co-expressed gene
Association: gene-gene associations by co-expression of genes across collections of microarray samples
Measurement: gene expression by microarray or RNA-seq

Genes (50):
- AP2M1 (adaptor related protein complex 2 subunit mu 1)
- ATOX1 (antioxidant 1 copper chaperone)
- ATP5MF (ATP synthase membrane subunit f)
- BANF1 (barrier to autointegration nuclear assembly factor 1)
- BBLN (bublin coiled coil protein)
- BUD31 (BUD31 spliceosome associated protein)
- CAPNS1 (calpain small subunit 1)
- CDIPT (CDP-diacylglycerol--inositol 3-phosphatidyltransferase)
- CFDP1 (chromatin remodeling protein CFDP1)
- CNIH1 (cornichon family member 1)
- CNPY2 (canopy FGF signaling regulator 2)
- EIF2B2 (eukaryotic translation initiation factor 2B subunit beta)
- EIF4E2 (eukaryotic translation initiation factor 4E family member 2)
- ELOB (elongin B)
- ETFA (electron transfer flavoprotein subunit alpha)
- HSBP1 (heat shock factor binding protein 1)
- MORF4L2 (mortality factor 4 like 2)
- NDUFA1 (NADH:ubiquinone oxidoreductase subunit A1)
- NDUFB1 (NADH:ubiquinone oxidoreductase subunit B1)
- NEDD8 (NEDD8 ubiquitin like modifier)
- NME2 (NME/NM23 nucleoside diphosphate kinase 2)
- PDCD6 (programmed cell death 6)
- POLR2H (RNA polymerase II, I and III subunit H)
- PPP1R7 (protein phosphatase 1 regulatory subunit 7)
- PRMT1 (protein arginine methyltransferase 1)
- PSMB4 (proteasome 20S subunit beta 4)
- PSMB5 (proteasome 20S subunit beta 5)
- PSMC1 (proteasome 26S subunit, ATPase 1)
- PSMC3 (proteasome 26S subunit, ATPase 3)
- PSMC4 (proteasome 26S subunit, ATPase 4)
- PSMD8 (proteasome 26S subunit, non-ATPase 8)
- PTPA (protein phosphatase 2 phosphatase activator)
- RAD23B (RAD23 nucleotide excision repair protein B)
- RER1 (retention in endoplasmic reticulum sorting receptor 1)
- SIVA1 (SIVA1 apoptosis inducing factor)
- SLC25A1 (solute carrier family 25 member 1)
- SPTLC1 (serine palmitoyltransferase long chain base subunit 1)
- TBCA (tubulin folding cofactor A)
- TM9SF1 (transmembrane 9 superfamily member 1)
- TMBIM6 (transmembrane BAX inhibitor motif containing 6)
- TMED10 (transmembrane p24 trafficking protein 10)
- TMED2 (transmembrane p24 trafficking protein 2)
- TMEM147 (transmembrane protein 147)
- UBA1 (ubiquitin like modifier activating enzyme 1)
- UQCRB (ubiquinol-cytochrome c reductase binding protein)
- URM1 (ubiquitin related modifier 1)
- VCP (valosin containing protein)
- VPS72 (vacuolar protein sorting 72 homolog)
- VTI1B (vesicle transport through interaction with t-SNAREs 1B)
- YWHAB (tyrosine 3-monooxygenase/tryptophan 5-monooxygenase activation protein beta)

Set: PPP2R4
protein phosphatase 2A activator, regulatory subunit 4. Protein phosphatase 2A is one of the four major Ser/Thr phosphatases and is implicated in the negative control of cell growth and division. Protein phosphatase 2A holoenzymes are heterotrimeric proteins composed of a structural subunit A, a catalytic subunit C, and a regulatory subunit B. The regulatory subunit is encoded by a diverse set of genes that have been grouped into the B/PR55, B'/PR61, and B''/PR72 families. These different regulatory subunits confer distinct enzymatic specificities and intracellular localizations to the holozenzyme. The product of this gene belongs to the B' family. This gene encodes a specific phosphotyrosyl phosphatase activator of the dimeric form of protein phosphatase 2A. Alternative splicing results in multiple transcript variants encoding different isoforms. [provided by RefSeq, Jul 2008] (NCBI Entrez Gene Database, 5524)
Link: http://www.broadinstitute.org/gsea/msigdb/cards/MORF_PPP2R4
